# HOP62

Organism: Homo sapiens
Source: Harmonizome dataset DepMap CRISPR Gene Dependency
Set type: cell line
Association: gene-cell line associations by sensitivity of cell line to gene knockdown
Measurement: relative cell proliferation

Lung Adenocarcinoma cell line (Cancer Dependency Map)

Genes (519):
PHLDB3, ETHE1, RAB4B, USP51, EXOC3L2, PRXL2C, ZNF296, KLC3, CBLC, FBXO46, FMO5, IRGC, EML2, TRAPPC6A, NCCRP1, MSN, AGMAT, PYDC1, SMG9, APOE, TBC1D8B, ZNF283, C6orf141, RSPH6A, ERICH4,
SCML1, FGD1, FAM241B, ZNF792, EID2, SAMD12, SBSN, CLCF1, PVR, PPM1N, PLAUR, ETV2, ZNF226, FBXL15, SLC2A4RG, CXCL14, BLOC1S3, RCAN2, APOC1, APOC2, RRAGB, SIX5, RAB5IF, PHF8, CNFN,
LPGAT1, ATPAF1, RTN2, ATP1A3, DLL3, APLP1, MAGEH1, CENPV, FOXR2, CXCL17, RDH5, QPCTL, NICOL1, VASP, TENT5A, FOXN2, LY6K, CIC, IGFLR1, SSX1, LHFPL7, FOSB, NUPR1, VAX2, NECTIN2,
B9D2, TMEM254, ITGAX, ACADVL, RTL5, EMB, UBFD1, PAGE2, C4BPB, RNF128, PCMT1, ZXDB, GSC2, CYP4X1, PELI3, ITPKC, LGALS14, CFAP126, SYAP1, COL11A1, TMEM67, KLF8, METTL27, RASGRP4, NHS,
TSPYL2, CPNE1, RIBC1, TCEAL1, GMFG, MTHFS, ATRAID, DRAM2, OPN4, ITPRID1, CATSPERG, SYNE4, VEGFB, EGLN2, LAMTOR5, GOT1, HOXC5, CYP26A1, SLC30A10, RABAC1, FOXA3, DOP1B, UBQLN1, CD109, FBXO4,
IGSF23, ZCCHC10, NAALADL1, PACC1, GSTM4, ITSN1, OR5M8, PLA2G12B, TOP3B, ZNF222, ATG4A, MVB12A, CORO1B, BMP8B, SLC35E1, OR7C2, FBXO42, OR5J2, GOLGA7B, HS6ST2, DOCK7, MAP3K20, SLC13A5, CANT1, ARSB,
GGT7, UBQLN2, PDC, ZNF148, SCD5, ZDHHC18, TOMM40L, MPZ, IRX3, ZNF284, APPL1, HES7, SRGN, TBC1D10B, VCPKMT, HLA-DPA1, PLCXD2, ZXDA, SNTB2, C1RL, ANKRD22, ANXA8, MARCKSL1, TSR3, KRTAP22-2,
KDM5C, ST7L, HACD1, SORCS2, QNG1, PSD4, NPHS1, SRRD, CAPN7, DNAJC10, ZNF281, WHAMM, SPRYD7, ZNF285, NPM3, SLC24A3, SRPK2, TSLIG3C, NKX2-3, KCTD2, DENND1B, ADAM22, ZNF780B, EMX1, PIGL,
PINLYP, ZNF155, OR5H2, RNF31, ANKRD27, HS3ST3B1, AMIGO1, FAAH2, DMKN, SEMA3D, GP1BB, DOCK5, ABHD16A, TRIP4, OSCP1, GPD1, RNPEP, IL18RAP, GPR108, KDM1A, SIRT2, CDS1, OR51F2, GPR4, STOML1,
MRFAP1, WNK3, TMEM205, WHR1, SWSAP1, MICU2, GMFB, ERF, WTIP, SCN1B, SLC9B2, TOM1L1, CCRL2, CPEB3, JUND, SELENOH, C1orf74, ARL10, GIPR, PRDX5, GLYAT, MCCD1, TATDN3, FAHD2A, WDFY3,
MARVELD3, ZFAND5, EIF4EBP2, ACADL, RUSC1, MYO1F, CRMP1, FAM229A, CCDC6, TMBIM6, FBXW4, SLC71A2, TAGLN3, BCAM, ZNF225, MIF, PRKAR2A, NAP1L4, PPL, LGALS7B, BOLA3, OGA, ZNF503, LARP6, SELENOK,
AVEN, COMTD1, CPT2, TTC9C, CATSPER3, TRIP10, SLC16A11, OR51D1, SFR1, SLC7A13, C22orf15, CPE, DKK1, PANX2, CNBD2, SCAND1, UQCC6, RASAL3, AP3S2, C9orf40, CFAP70, SMIM7, TNRC18, SPTBN4, CACNB2,
STEEP1, RFXANK, TGFBR3L, A1CF, LMTK2, OR7G2, POLQ, APEX2, AMH, SLC30A9, FAM241A, ZNF354B, DVL2, TMEM108, SFRP5, PRAMEF4, MYRF, DYRK4, ACOT4, H4C13, ENDOG, TRIO, C2orf15, NHERF2, EN1,
COQ8B, KIAA1328, SELENOV, SKIC2, ZNF428, ZNF451, PCGF2, PLA1A, TAS2R10, ANXA8L1, DLEC1, KLF2, CEACAM16, SRA1, SURF2, SPAG4, DMRTC2, SKIC3, DLG4, AKR7A2, PRR3, TPM4, HOXD11, ABHD16B, NUTM1,
FOXD3, HCLS1, WDR62, ZNF658, SPRED3, GPR179, ZNF638, MAP2K4, SS18L1, BCDIN3D, BMP8A, MORN5, MS4A3, MORN4, GRN, AARD, SNAI1, RIN1, ZFX, YPEL1, NCKAP5, TRPC4, ITGA2B, MYCBP, ELAPOR1,
CYP2A13, RTL10, ELMO2, PGLS, PJA2, TTL, RCN2, MAP3K7, NEURL2, ANKRD66, KLHL11, SSH3, PLEKHG2, DGCR6, SDF2L1, ZNF224, TXNDC15, SYNGR2, PAK4, ITGA6, MTCL2, STRC, TASOR2, F13B, RBBP7,
SLC49A4, XPC, TMEM87A, ARHGAP15, ZSCAN16, PDX1, DNASE2, ZUP1, LGALS13, KLF1, CXCL12, SLC2A12, OR9G1, EPC2, LCAT, MEOX1, GNPDA1, DUSP19, C19orf47, CCNE1, DUSP18, TMCC3, COMMD2, ISM1, ZBTB22,
CLDN7, NXPE3, TCF7L1, ZNF92, ARNT2, C6orf136, OR13A1, IGFBP4, CTSF, POFUT4, PRR19, RELB, PPP6R3, SIRAL1, ADGRE2, CHD9, FKBP10, P2RY11, FAM76B, HNRNPUL1, MIEF2, CAPN3, PGM5, NXPH3, NRM,
TMEM71, ALAS2, FGL1, SKAP1, KCNIP3, POLL, CEACAM7, EGR1, FBXO27, ARL5B, TMEM235, HLA-C, MYCL, RNF180, PPARA, HAP1, ICAM5, GID4, INPP5E, SDHAF1, EEF1AKMT3, WDR87, CBX5, GPX7, SPIN1,
AP1G2, PRKRIP1, TLL1, KIF2C, ZFAND2A, CMTM3, PTMS, GSTT2B, ANP32E, TRNP1, RBM18, DIP2B, MAT1A, TMEM41A, ZC3HC1, CMIP, IQSEC2, SLC2A11, ZNF414, ZNF22, PANK3, YTHDF2, RCOR1, BRK1, MFSD1,
AKIRIN1, TIMM8A, TNFRSF6B, FMNL1, PRKAB2, PURB, GHR, VPS4A, MT1X, TAF4B, KNSTRN, HNMT, SUGP2, NODAL, CFAP90, PPP1R3E, OR4K14, KRTAP5-6, PARL

Link: https://depmap.org/portal/cell_line/ACH-000861
